# transforming growth factor beta receptor signaling pathway

Organism: Homo sapiens
Source: Harmonizome dataset GO Biological Process Annotations
Set type: biological process
Association: gene-biological process associations from curated gene annotations
Measurement: association by literature curation

A series of molecular signals initiated by the binding of an extracellular ligand to a transforming growth factor beta receptor on the surface of a target cell, and ending with regulation of a downstream cellular process, e.g. transcription. (Gene Ontology, GO_0007179)

Genes (130):
ACVR1, ACVRL1, ADAM9, AMHR2, APOA1, ARHGEF18, ARRB2, BAMBI, BMPR1A, CBL, CCL2, CCNC, CCNT1, CCNT2, CDK8, CDK9, CDKN2B, CGN, CITED1, COL1A2, COL3A1, DUSP15, DUSP22, E2F4, E2F5,
F11R, FERMT2, FKBP1A, FNTA, FOS, FOXH1, FSHB, FURIN, FUT8, GCNT2, GDF10, GDF15, GDF5, GDF9, HDAC1, HIPK2, HPGD, ID1, ITGB1, ITGB5, JUN, JUNB, KLF10, LEFTY1, LEFTY2,
LTBP2, LTBP3, LTBP4, MAP3K1, MAP3K7, MEN1, MSTN, MTMR4, MYC, NCOR1, NCOR2, NEDD4L, NEDD8, NLK, NODAL, PARD3, PARD6A, PARP1, PDGFA, PDGFB, PMEPA1, PML, PPM1A, PPP1CA, PPP1CB,
PPP1CC, PPP1R15A, PRKCZ, PTK2, PTPRK, PXN, RBL1, RHOA, RNF111, RPS27A, SERPINE1, SKI, SKIL, SMAD1, SMAD2, SMAD3, SMAD4, SMAD5, SMAD6, SMAD7, SMAD9, SMURF1, SMURF2, SP1, SRC,
STRAP, STUB1, TAB1, TFDP1, TFDP2, TGFB1, TGFB2, TGFB3, TGFBR1, TGFBR2, TGFBR3, TGFBRAP1, TGIF1, TP53, TRIM33, UBA52, UBB, UBC, UBE2D1, UBE2D3, UBE2M, UCHL5, USP15, USP9X, USP9Y,
WFIKKN2, WWTR1, XPO1, ZFYVE9, ZYX

Link: http://amigo.geneontology.org/amigo/term/GO:0007179
